uniporter activity
Saccharomyces cerevisiae S288C, Gene Ontology annotations

Catalysis of the transport of a single molecular species across a membrane; transport is independent of the movement of any other molecular species.

Identifier: GO:0015292
Synonyms: facilitated diffusion carrier; single-species transporter activity
Parent terms: is a secondary active transmembrane transporter activity
Aspect: molecular function
Evidence codes: IDA direct assay

Genes annotated directly (1):
- AGC1 (citrin): enables, IDA PMID:14622413
